# methyl-CpNpG binding (GO:0010428)

Organism: Mus musculus
Source: miEAA, GO Annotations indirect mature

microRNAs (2):
- mmu-miR-149-5p
- mmu-miR-541-5p
